presynaptic dense core vesicle exocytosis
Sus scrofa, Gene Ontology annotations

The secretion of molecules (e.g. neuropeptides and neuromodulators such as serotonin and dopamine) contained within a membrane-bounced dense in response to increased presynaptic cytosolic calcium levels.

Identifier: GO:0099525
Parent terms: is a calcium ion-regulated exocytosis of neurotransmitter; is a neuronal dense core vesicle exocytosis
Aspect: biological process
Evidence codes: IBA biological aspect of ancestor

Genes annotated directly (3):
- STXBP1 (syntaxin binding protein 1): involved in, IBA
- STXBP2 (syntaxin binding protein 2): involved in, IBA
- STXBP3 (syntaxin binding protein 3): involved in, IBA
